Organism: Homo sapiens
Source: Enrichr library lncHUB lncRNA Co-Expression
Set type: genes whose expression correlates most with the named gene across public RNA-seq samples
Resource: https://amp.pharm.mssm.edu/lnchub/

Genes (100):
ACTR3C, ADAM20, AGO3, ALMS1, ANKRD26, ANKRD36, ANKRD36B, ANKRD36C, ANKRD61, APLF, ATXN1, BIRC6, BLTP1, BRWD1, CCDC7, CCSER1, CD200R1L, CDR1, CLOCK, DGKH, DIP2C-AS1, DNAH14, DSPP, ELOA3BP, ELOA3DP,
ELOA3P, FSIP2, GCNT7, GDAP2, GJA9, GPR18, GPR21, GPR22, GPR52, HAPSTR1, HMBOX1, INO80D, INTS6, INTU, KCNRG, KIAA0825, KMT2C, LPP, MAK, MBD5, NFAT5, NOTCH2NLA, OCLM, OR1L4, OR1L6,
OR2A2, PBOV1, PLEKHA3, POU5F2, PRSS48, RC3H1, RGPD5, RGPD6, SHPRH, SLC60A2, SLC9C1, SPATA12, SPATA31G1, SPDYE1, SPDYE16, SPDYE5, TAS2R13, TAS2R19, TAS2R3, TAS2R30, TAS2R31, TAS2R39, TAS2R4, TAS2R46, TAS2R50,
TNRC6B, TRIM13, TULP4, TYW5, UBN2, USP45, VPS13B, WDPCP, WDR74, ZBED6, ZBTB37, ZNF124, ZNF283, ZNF407, ZNF451, ZNF460, ZNF483, ZNF587B, ZNF717, ZNF782, ZNF805, ZNF81, ZNF852, ZNF891, ZNF91

Gene set: EGFLAM-AS3
